Gene set: vat1
Organism: Homo sapiens
Source: Harmonizome dataset GeneRIF Biological Term Annotations
Set type: biological term
Association: gene-biological term associations from literature-supported statements describing functions of genes
Measurement: association by literature curation
vesicle amine transport 1. Synaptic vesicles are responsible for regulating the storage and release of neurotransmitters in the nerve terminal. The protein encoded by this gene is an abundant integral membrane protein of cholinergic synaptic vesicles and is thought to be involved in vesicular transport. It belongs to the quinone oxidoreductase subfamily of zinc-containing alcohol dehydrogenase proteins. [provided by RefSeq, Jul 2008] (NCBI Entrez Gene Database, 10493)

Genes (2):
VAT1, GPLD1
